Organism: Homo sapiens
Source: Enrichr library lncHUB lncRNA Co-Expression
Set type: genes whose expression correlates most with the named gene across public RNA-seq samples
Resource: https://amp.pharm.mssm.edu/lnchub/

Genes (100):
PRR30, CCT8L2, OR4K5, FAM236C, OR51V1, OR5BS1, EXD1, OR11L1, SPMAP1, ACTL7B, C10orf53, OR10J5, TAS2R39, OR2B11, OR10G3, OR6C75, OR8K1, BPIFA3, TNP2, SMIM36, DUSP21, OR4C12, CATSPER4, ADAM30, TPD52L3,
LRTM3, ZCCHC13, OR12D3, OR1K1, OR52A1, GOT1L1, OR1A2, OR6Y1, IQCF2, ACTL9, GARIN3, ZNRF4, OR10V1, OR4D5, TRIM75, KRTAP27-1, C20orf173, OR10W1, OR8H2, OR8B12, MGAT4D, OR10C1, OR2T34, SUN5, OR5C1,
C10orf120, C10orf62, OR6S1, TEX50, OR2F2, OR52B2, OR4D11, CBLL2, GLT6D1, FAM47B, OR1A1, OR2M7, SPATA3, PRAMEF18, TERB1, OR2Z1, ACSBG2, ZIM3, OR5AC2, OR4C5, OR2AT4, SSMEM1, KRTAP6-3, GSTT4, OR2G3,
OR7G1, IRGC, OR4K14, OR4X1, TMPRSS12, PRR23B, OR2T27, OR9Q1, OR10P1, DEFB116, KIF2B, OR1N2, SLC36A3, OR6Q1, OR2T3, TEX44, OR4D9, OR2T7, NFILZ, C16orf78, OR9Q2, IQCF3, OR2B3, OR10K2, OR6C65

Gene list: LINC02756
